Organism: Homo sapiens
Source: Harmonizome dataset GeneRIF Biological Term Annotations
Set type: biological term
Association: gene-biological term associations from literature-supported statements describing functions of genes
Measurement: association by literature curation

Genes (7):
- IFNG (interferon gamma)
- IRF8 (interferon regulatory factor 8)
- TBX21 (T-box transcription factor 21)
- JAK2 (Janus kinase 2)
- STAT3 (signal transducer and activator of transcription 3)
- STAT1 (signal transducer and activator of transcription 1)
- JAK1 (Janus kinase 1)

Gene list: pstat1
